Organism: Homo sapiens
Source: miEAA, miRPathDB GO Biological process mature

microRNAs (3):
hsa-miR-199a-5p, hsa-miR-26a-5p, hsa-miR-26b-5p

microRNA set: T cell chemotaxis
